Phenotype: pharyngeal arch 5 skeleton
Species: Danio rerio
Database: ZFIN single-gene phenotypes, by affected structure or process
Description: Anatomical cluster made up of skeletal and cartilaginous elements of the fifth pharyngeal arch, also called third gill or branchial arch.
Identifier: ZFA:0001232
Synonyms: branchial arch 3 skeleton; gill arch 3 skeleton; visceral arch 5 skeleton
Parent terms: is a anatomical entity; is a anatomical cluster; part of pharyngeal arch 3-7 skeleton; part of pharyngeal arch 5
Child terms with annotated genes: ceratobranchial 3 bone (1); ceratobranchial 3 cartilage (16)
Aspect: zebrafish anatomy

Genes whose perturbation gives this phenotype (28):
- unm_tm88e: (absent) unm_tm88e<tm88e/tm88e> ZDB-PUB-970210-29
- ser: (decreased size) ser<tk18/tk18> ZDB-PUB-970210-29
- unm_tn20c: (decreased size) unm_tn20c<tn20c/tn20c> ZDB-PUB-970210-29
- unm_tp230: (absent) unm_tp230<tp230/tp230> ZDB-PUB-970210-29
- unm_tw4: (absent) unm_tw4<tw4/tw4> ZDB-PUB-970210-29
- foxi1 (forkhead box i1): (decreased size) foxi1<m809/m809> ZDB-PUB-990416-2
- unm_tc294a: (absent) unm_tc294a<tc294a/tc294a> ZDB-PUB-970210-29
- unm_tj229g: (decreased size) unm_tj229g<tj229g/tj229g> ZDB-PUB-970210-29
- unm_tg279: (absent) unm_tg279<tg279/tg279> ZDB-PUB-970210-29
- unm_tm9d: (decreased size) unm_tm9d<tm9d/tm9d> ZDB-PUB-970210-29
- unm_tm42d: (absent) unm_tm42d<tm42d/tm42d> ZDB-PUB-970210-29
- pknox1.2 (pbx/knotted 1 homeobox 1.2): (aplastic) WT + MO1-pknox1.2 ZDB-PUB-100504-7
- unm_th9: (absent) unm_th9<th9/th9> ZDB-PUB-970210-29
- pio: (absent) pio<tc276c/tc276c> ZDB-PUB-970210-29; (absent) pio<tk17/tk17> ZDB-PUB-970210-29; (absent) pio<tb202/tb202> ZDB-PUB-970210-29; 2 more
- unm_tn14: (absent) unm_tn14<tn14/tn14> ZDB-PUB-970210-29
- unm_ty7c: (decreased size) unm_ty7c<ty7c/ty7c> ZDB-PUB-970210-29
- unm_tm102e: (absent) unm_tm102e<tm102e/tm102e> ZDB-PUB-970210-29
- dul: (decreased size) dul<tu45/tu45> ZDB-PUB-970210-29; (absent) dul<th34/th34> ZDB-PUB-970210-29
- unm_tp46: (decreased size) unm_tp46<tp46/tp46> ZDB-PUB-970210-29
- unm_ty5: (decreased size) unm_ty5<ty5/ty5> ZDB-PUB-970210-29
- pold1 (polymerase (DNA directed), delta 1, catalytic subunit): (absent) pold1<tu255e/tu255e> ZDB-PUB-970210-29; (absent) pold1<ty76/ty76> ZDB-PUB-970210-29; (absent) pold1<th5b/th5b> ZDB-PUB-970210-29; 2 more
- unm_ty224: (decreased size) unm_ty224<ty224/ty224> ZDB-PUB-970210-29
- unm_tg239a: (absent) unm_tg239a<tg239a/tg239a> ZDB-PUB-970210-29
- unm_tq235b: (absent) unm_tq235b<tq235b/tq235b> ZDB-PUB-970210-29
- unm_tt227c: (absent) unm_tt227c<tt227c/tt227c> ZDB-PUB-970210-29
- tfap2a (transcription factor AP-2 alpha): (absent) tfap2a<ts213/ts213> ZDB-PUB-970210-29
- rerea (arginine-glutamic acid dipeptide (RE) repeats a): (absent) rerea<tb210/tb210> ZDB-PUB-970210-29
- unm_ty17b: (absent) unm_ty17b<ty17b/ty17b> ZDB-PUB-970210-29

Further genes annotated to more specific terms (16):
acvr2aa, cdc16, chd7, dmrt2b, edn1, kat2a, kat2b, lrp5, mars1, med14, nup62l, pax1a, pax1b, prdm1a, smarcal1, trpm7
